queuosine transmembrane transporter activity
Aspergillus nidulans FGSC A4, Gene Ontology annotations

Enables the transfer of queuosine from one side of a membrane to the other according to the reaction: queuosine(out) = queuosine(in).

Identifier: GO:0160286
Parent terms: is a nucleoside transmembrane transporter activity
Aspect: molecular function
Evidence codes: IEA electronic annotation

Genes annotated directly (1):
- ANIA_05236 (DUF914 domain membrane protein): enables, IEA
